Myc
Drosophila melanogaster, ChIP-Atlas target genes

Method: ChIP-seq peaks within 1 kb of the transcription start site, averaged over public experiments; at most 1,000 genes are listed

Genes ranked by mean peak score (1000):
ORY, Rubicon, CG1354, pico, Nup205, Vha55, Snx3, tun, RpL30, CG8249, Galphai, sgll, CG2993, Tpst, CG46311, RpL22, Sar1, N, Tlk, Abl, Rala, CG6073, CG34130, CG31279, Fntb,
Socs36E, CG17681, CG42340, CG3918, InR, Ufd1, NaPi-III, cib, dod, Pits, ro, T48, Tm1, Mpcp2, CG43246, PhKgamma, CG6966, nemy, BTBD9, Atg8a, His2A:CG33808, TER94, CG13896, mtSSB, Lac,
His2B:CG33904, His2B:CG33898, His2B:CG33896, His2B:CG33894, His2B:CG33892, His2B:CG33890, His2B:CG33868, RpL23A, His4:CG33909, His4:CG33905, His4:CG33903, His4:CG33901, His4:CG33889, His4:CG33887, His4:CG33885, His4:CG33883, His4:CG31611, prage, htk, ush, trx, RpS28a, Mgat2, Axn, inc,
CG14795, Fuca, CG11714, Adar, His3:CG33866, His3:CG33863, His3:CG33860, His3:CG33857, His3:CG33854, His3:CG33851, His3:CG33848, His3:CG33845, His3:CG33842, His3:CG33839, His3:CG33836, His3:CG33833, His3:CG33815, His3:CG33812, His3:CG33809, His3:CG33806, His3:CG33803, His3:CG31613, Fib, CG3085, His2A:CG33865,
His2A:CG33862, His2A:CG33850, His2A:CG33847, His2A:CG33844, His2A:CG33841, His2A:CG33838, His2A:CG33835, His2A:CG33832, DPCoAC, CG5180, RabGGTa, CG2924, dco, His3:CG33830, His3:CG33827, His3:CG33824, His3:CG33821, His3:CG33818, THADA, Hers, Ugt316A1, Sfxn2, His2B:CG33910, His2B:CG33902, Dlg5,
CG4970, HisRS, CG6470, Bx, CheB93b, His1:CG33813, His1:CG31617, His2A:CG33829, His2A:CG33826, His2A:CG33823, His2A:CG33820, His2A:CG33817, His2A:CG33814, His2A:CG31618, lace, betaCOP, RhoU, Naxe, cindr, galectin, Sur-8, CG34279, CG17698, CG43693, tko,
CG42788, Men-b, CG6051, smg, CG5087, Ste12DOR, Atox1, CG12236, Galphaq, CG45086, CG12054, ATPsynC, CG3358, CG11050, Unc-115a, His2B:CG33908, His2B:CG33906, His2B:CG33900, His2B:CG33888, His2B:CG33886, His2B:CG33884, His2B:CG33880, His2B:CG33878, His2B:CG33870, Dis3,
Rrp5, CG2059, CG1677, shot, RpL41, NaCP60E, His2B:CG33876, His2B:CG33874, His2B:CG33872, wcy, CG4949, RpL17, fl(2)d, CG13339, unc-5, His4:CG33899, His4:CG33897, His4:CG33895, His4:CG33893, His4:CG33891, alph, LysB, ec, Ptpmeg2, CG10600,
mys, fs(1)h, MCU, CG32301, P5cr-2, CG5823, CG31041, His2B:CG17949, wgn, CG8306, RpL37-1, CG34280, lectin-22C, c12.2, c12.1, Su(dx), Hml, nrv2, bark, TM4SF, His2B:CG33882, CG4293, Appl, RpS11, SteXh:CG42398,
CG8861, csw, RpL34b, CG8132, Sxl, raskol, CG8173, Lnk, nej, px, CG9281, CG15601, CG11362, Mapmodulin, Set2, CG1998, unc, CG15445, CG3626, Mfe2, CG7692, mRpL13, CG10602, alt, CG17746,
Unc-76, CG3548, CG16903, ATPsynF, Hacd2, Top2, vig, chn, CG9902, Tak1, shps, stx, ras, CG33080, PolrMT, CG14339, CG13430, BORCS7, CG6023, Ziz, Obp28a, Lk6, CG14990, zpg, Rexo5,
NAT1, aqz, Plp, CG13306, Tis11, mnb, Cpr, pkaap, crp, CG7655, cnn, Golgin97, cno, drongo, Eip75B, lectin-28C, LanB2, CrebB, Meltrin, Sin3A, eIF2Bepsilon, Ocrl, CG7120, snRNP-U1-C, gukh,
CG5674, e(y)3, Rcd-1, pigs, Dpm3, bel, ftz-f1, NFAT, CG2691, CG3009, brat, Ltn1, CG9300, bcd, CG31637, Pomp, CG9171, CG6788, Sap-r, Snp, CG3638, Eglp4, Sgs3, l(2)k09022, RpL23,
CG13531, p23, CG10026, toc, Wdr62, tou, pan, CG13096, g, CG4174, CG13380, EDTP, Amph, CG12986, r-l, dmrt93B, MFS3, Cyfip, Fkbp39, RpL11, CG14762, CG5273, vas, solo, TfIIS,
egg, Lcp9, CG3594, Rtnl1, Reg-2, CG43711, CG13707, CG42680, Nopp140, CG7148, l(2)34Fd, Rab14, mdy, mRpS11, Ns1, Ogdh, CG3808, CG34253, mtd, hoip, Pka-C1, Atpalpha, Nelf-A, CG3337, Tfb5,
CG31917, UQCR-Q, srw, CG1316, CG11583, CG32409, RpS10a, trbd, dmt, NHP2, Myd88, Hsp70Bb, Snx27, Fkbp59, Tsp42Ee, Tsp42Ed, CG13949, Svil, Trf4-1, CG12112, Pglym78, Gug, CG6983, CG11882, TfIIA-S,
Pli, jumu, AMPdeam, nudC, Mbs, CG9674, CG13501, l(2)k10201, Non1, alphaTub84B, Tailor, pdgy, eIF4G2, CG9030, CG33111, sgg, SNF4Agamma, RpL3, CG6693, Tim17b1, Pez, Egfr, CG30289, fal, His1:CG33864,
His1:CG33849, His1:CG33846, His1:CG33843, His1:CG33840, His1:CG33837, Sirup, CG7227, Zip99C, CG34133, cnc, gudu, CG5149, CG13334, CG2082, RpS19a, Rok, velo, CG34033, CG1648, spirit, CG12065, nop5, dre4, bam, Rab26,
Pc, CSN6, CG42354, CG42353, CG11444, Acsl, Gp150, CG6195, CG31220, rdgBbeta, SelT, Diap1, CG7512, Spec2, RpL13A, Dph4, Tsp96F, Socs16D, Tgi, Abp1, kra, SecS, cuff, CG13185, dgt5,
CG8545, CG31798, CG17544, RpL7, Ripalpha, MtnA, CG8500, CG14535, Mat1, ast, S, Ald1, RpS4, speck, CG8939, Obp18a, Tsr1, His1:CG33801, CG6621, CG8675, CG9837, CG31909, CG9630, G9a, CG3038,
CG34117, CG2790, CG12851, santa-maria, CG7987, sp3, Rpp20, COX6B, CG33932, CG18809, imd, Dp1, kri, S6k, CG31021, CG2246, mats, Nop56, Ulp1, Secp43, ND-B8, Exn, dachs, Taf1, CheA29a,
CG15025, waw, bbx, Syn2, Rcc1, RpL24, CG16957, Orc2, Prx2, Kots, RpS21, CG3104, SppL, Pgant4, Pde8, Arp2, mEFTs, Dhc36C, srl, CG32795, cu, Tpi, fs(1)N, DAAM, Cyp1,
spir, RpS29, CG8927, Vha68-2, mRpL47, Kdm3, CG8176, RpL14, Nelf-E, CG9175, mRpL53, CG33155, AGO1, Rlip, Klp98A, Ilk, Caf1-180, Trmt112, Septin4, CG4678, bol, RpS17, MTF-1, CG6282, CG5989,
His1:CG33852, His1:CG33807, His1:CG33804, SK, nxf4, Mnr, Uba1, His1:CG33831, His1:CG33828, His1:CG33825, His1:CG33822, His1:CG33819, His1:CG33816, His1:CG33810, milt, norpA, mRpL33, for, hpo, CG15120, Spt20, Best4, CG13917, CG31223, Adss,
bnl, Aps, Ubr1, l(3)psg2, Fam92, lin, Polr2F, Pgi, Sgf29, RpL29, Or71a, CG18135, CG13689, CG2004, CG1785, zip, uzip, RpL35, Rab18, mRpL1, CG9626, mew, CG15742, CG8611, CG44774,
CG14414, CG9331, Sirt2, CG4360, wuho, rgr, eIF4H1, Top3beta, Lnpk, CG34015, CG31522, Boot, CG33465, Rca1, mRpS14, Naa15-16, CG32533, Pdp1, CG4332, CG4318, GstS1, Txl, CG10576, CG42395, eIF2A,
CG43844, CG10565, Sqor, psq, RpS15Aa, Cnx99A, CG15747, Cln7, hang, AnxB11, CG2017, Drat, Cyt-b5, nuf, Sgt1, CG13893, Tsp86D, SelR, sesB, Ant2, Pino, Mvl, Paip2, ASPP, egl,
CG13560, CG42329, RpL18A, MESR4, CG30380, CG30379, CG14903, tzn, raw, CG3698, Npc2b, Act42A, CG13912, smash, mRpS16, cg, yrt, CG33170, CG33169, Orc4, Gale, CG12849, bic, CG17574, kcc,
hppy, Nap1, snRNP-U1-70K, CG3847, CAHbeta, RhoGEF3, Parp1, eag, HmgZ, nero, Gdap2, CG1910, CG3556, Pvr, bys, RpS6, Top1, Fsn, Dp, dup, SRPK, Hnf4, CG7737, mod, krz,
bun, esc, RpS15, LysRS, CG4927, Hecw, Gga, CG8010, su(Hw), Polr2I, Lasp, Dab, CG44094, CG43954, eIF3a, Shmt, Gnf1, CG3726, CG1074, eIF3d1, Dpit47, CycB, Adf1, chif, CG42268,
Remo, rtv, Dlic, CG6154, Prosalpha5, nanos, jar, RpS5a, Chchd2, CG11779, SCaMC, Dhpr, Rsbp15, CG4860, CG16964, dhd, TrxT, Eip63E, CG4198, Polr1E, dgt1, Art4, Kank, CG18528, TTLL4A,
CG12617, jagn, Trf2, goe, RIOK2, GlnRS, Dronc, CG6685, PolI, mld, dock, Myo31DF, IM18, Eglp1, CG6094, CG43209, CG42560, CG42559, CG3862, CG10332, Eaf6, PNUTS, simj, Ubc6, Tb,
CG32812, roq, TfIIEalpha, kmr, CG9304, wap, mms4, cic, Usp2, Nop10, PAN3, ome, agt, Cipc, brk, CG7509, pAbp, RpL27, nod, pit, pelo, Prosap, Mtap, CG6550, Vm32E,
Hsp70Bc, pk, Sarm, CG15279, RpS8, CG42806, CG42724, CG15514, CG10286, Pop1, Mlc-c, Idh3a, CoRest, mRpS6, Mnn1, Cip4, Keap1, cyst, Rm62, Mccc1, Acf, nsl1, RpS3, Pp1-87B, NANS,
Acyp2, Np, mRpL48, U3-55K, frtz, CG33502, CG32857, CG32500, CG11964, Hsc70-4, Fancm, Sbds, Imp, Gmap, arr, Pi3K68D, CG43448, pHCl-1, nan, Indy, tws, Rop, Ras64B, COX7AL2, r,
Reck, Nemp, CG14411, CG14408, CG13375, RpS14a, Dhdds, aus, CG32196, S6KL, SmD3, Oda, Dap160, pths, Nup153, Gyc76C, CG9784, CG7458, CG42637, Sas10, RpS10b, CG15930, Fas1, yps, stc,
RpL24-like, CG5886, CG5276, CG14545, RpLP0-like, Atx2, 14-3-3zeta, pzg, Eaf, CG30059, CG12974, HisT, CG10939, Larp4B, unk, kuk, Eh, Actn3, betaTub60D, Csp, CG11523, mus301, Setx, CG6345, CG32486,
mRpS17, bbc, Nop60B, CG9988, CG10011, CG1544, spg, Apc, eIF4E1, Trl, Sans, SCCRO3, srp, loco, dx, RpL7A, CG7546, l(1)G0004, jb, Drp1, Hydr1, CG18659, Uba5, D19B, CG43293,
Nedd4, Shrm, RpL6, CG4476, PRAS40, Oatp30B, Nbr, Noc2, Git, Elp2, Gar1, CG34396, eEF1alpha1, jvl, eff, Hsp60A, CG33557, Dna2, TP53INP, CG15019, wrm2, wrm1, CG18418, LTV1, su(sable),
spoon, Usp16-45, RpS7, LysS, Anp, CG32407, PXo, Etf-QO, CG6479, Septin1, Esyt2, Cftr, CG5114, rno, mri, c11.1, ZnT63C, mfrn, Gp93, CNBP, CG9849, nolo, His2A:CG33859, His2A:CG33856, His2A:CG33853
